# abnormal lymph node cell ratio

Organism: Mus musculus
Source: Mouse Genome Informatics, Mammalian Phenotype annotations of single-gene genotypes

deviation from the standard ratios of lymph node cell subpopulations compared to control samples

Genes whose perturbation gives this phenotype (21):
- Nfkbiz (nuclear factor of kappa light polypeptide gene enhancer in B cells inhibitor, zeta): Nfkbiz<tm1Aki>/Nfkbiz<tm1Aki> PMID:23453632
- Esr1 (estrogen receptor 1 (alpha)): Esr1<tm1Ksk>/Esr1<tm1Ksk> PMID:14745006
- Rassf5 (Ras association (RalGDS/AF-6) domain family member 5): Rassf5<tm1Kina>/Rassf5<tm1Kina> PMID:15361866
- Ctla4 (cytotoxic T-lymphocyte-associated protein 4): Ctla4<tm1Shr>/Ctla4<tm1Shr> PMID:7584144
- Npy1r (neuropeptide Y receptor Y1): Npy1r<tm1.1Wpg>/Npy1r<tm1.1Wpg> PMID:16330815
- Cd74 (CD74 antigen (invariant polypeptide of major histocompatibility complex, class II antigen-associated)): Cd74<tm1Eae>/Cd74<tm1Eae> PMID:11067886
- Ifng (interferon gamma): Ifng<tm1Ts>/Ifng<tm1Ts> PMID:11067886
- H2-Ab1 (histocompatibility 2, class II antigen A, beta 1): H2-Ab1<b-tm1Doi>/H2-Ab1<b-tm1Doi> PMID:1909605
- Hmox1 (heme oxygenase 1): Hmox1<tm1Poss>/Hmox1<tm1Poss> PMID:9380735
- Tnf (tumor necrosis factor): Tnf<tm2Jods>/Tnf<tm2Jods> PMID:12496444; Tnf<tm1Ljo>/Tnf<tm1Ljo> PMID:12496444
- Fas (Fas cell surface death receptor): Fas<lpr>/Fas<lpr> PMID:6444324
- C9orf72 (C9orf72, member of C9orf72-SMCR8 complex): C9orf72<tm1Lagi>/C9orf72<tm1Lagi> PMID:27112497
- Tom1l2 (target of myb1-like 2 (chicken)): Tom1l2<Gt(XG909)Byg>/Tom1l2<Gt(XG909)Byg> PMID:18343975
- Traf1 (TNF receptor-associated factor 1): Traf1<tm1Tsi>/Traf1<tm1Tsi> PMID:11672546
- Vav1 (vav guanine nucleotide exchange factor 1): Vav1<tm2Bbd>/Vav1<tm2Bbd> PMID:11376343
- Zap70 (zeta-chain (TCR) associated protein kinase): Zap70<tm1Weis>/Zap70<tm1Weis> PMID:9794398; Zap70<m1Saka>/Zap70<m1Saka> PMID:19841086; Zap70<tm2.1Weis>/Zap70<tm2.1Weis> PMID:19841086
- B4gat1 (beta-1,4-glucuronyltransferase 1): B4gat1<tm1Mifu>/B4gat1<tm1Mifu> PMID:17334369
- Lat (linker for activation of T cells): Lat<tm3.1Mal>/Lat<tm3.1Mal> PMID:12970761; Lat<tm4.1Mal>/Lat<tm4.1Mal> PMID:12970761
- Cbl (Cbl proto-oncogene): Cbl<tm1Ddlb>/Cbl<tm1Ddlb> PMID:9671496; Cbl<tm1Ddlb>/Cbl<tm2Wlan> PMID:16211006
- Spta1 (spectrin alpha, erythrocytic 1): Spta1<sph-ha>/Spta1<sph-ha> PMID:1934076
- Aicda (activation-induced cytidine deaminase): Aicda<em1Jaych>/Aicda<em1Jaych> PMID:33098766

Identifier: MP:0008828
Parent terms: is a abnormal lymph node morphology
